positive regulation of complement activation
Canis lupus familiaris, Gene Ontology annotations

Any process that activates or increases the frequency, rate or extent of complement activation.

Identifier: GO:0045917
Synonyms: positive regulation of complement cascade; up regulation of complement activation; up-regulation of complement activation; upregulation of complement activation
Parent terms: is a positive regulation of immune effector process; is a positive regulation of humoral immune response; is a regulation of complement activation
Regulates: positively regulates complement activation
Child terms with annotated genes: positive regulation of activation of membrane attack complex (1); positive regulation of complement activation, alternative pathway (1)
Aspect: biological process
Evidence codes: IEA electronic annotation

Genes annotated directly (2):
- IL1B (interleukin 1 beta): involved in, IEA
- PHB1 (prohibitin 1): involved in, IEA

Further genes annotated to more specific terms (2):
- C3 (complement C3)
- CFP (complement factor properdin)
